PAK2
Homo sapiens, Enrichr library KEA 2015

Set type: substrates of a kinase
Resource: http://amp.pharm.mssm.edu/Enrichr

Genes (15):
ABL1, VIM, SYN1, MKNK1, MYC, PRL, MAPK6, RPS6, JUN, MYLK, EIF4G1, NF2, MYL9, PAK2, CALD1
